Organism: Homo sapiens
Source: miEAA, NPInter mature

microRNAs (31):
hsa-miR-100-5p, hsa-miR-1185-5p, hsa-miR-1289, hsa-miR-137-3p, hsa-miR-146a-3p, hsa-miR-146b-3p, hsa-miR-155-3p, hsa-miR-15a-3p, hsa-miR-15b-3p, hsa-miR-16-1-3p, hsa-miR-16-2-3p, hsa-miR-188-3p, hsa-miR-195-3p, hsa-miR-217-5p, hsa-miR-30b-3p, hsa-miR-31-3p, hsa-miR-3126-3p, hsa-miR-3192-5p, hsa-miR-326, hsa-miR-330-3p, hsa-miR-493-3p, hsa-miR-548n, hsa-miR-569, hsa-miR-573, hsa-miR-624-3p,
hsa-miR-653-5p, hsa-miR-6807-3p, hsa-miR-7-1-3p, hsa-miR-7-2-3p, hsa-miR-873-5p, hsa-miR-93-3p

microRNA set: UBXN2B
